TMEM71 (Homo sapiens): relations recorded in curated interaction databases

TMEM71 interacts with FAM3C (IntAct/BioGRID) [PMID 32296183]; SEC22A (IntAct/BioGRID) [PMID 32296183]; TCEA2 (IntAct/BioGRID) [PMID 32296183]; TMX2 (IntAct/BioGRID) [PMID 32296183]; TRARG1 (BioGRID) [PMID 32296183]; YIPF6 (IntAct/BioGRID) [PMID 32296183].